Organism: Saccharomyces cerevisiae S288C
Source: Gene Ontology annotations
Aspect: cellular component
Evidence codes: EXP inferred from experiment; IBA biological aspect of ancestor; IDA direct assay; IEA electronic annotation; NAS non-traceable author statement

Genes annotated directly (11):
- VAM7 (Vam7p): located in, EXP PMID:30097515
- ATG1 (serine/threonine protein kinase ATG1): located in, IDA PMID:22885598
- VTC3 (vacuolar transporter chaperone): located in, NAS PMID:17079729; IEA
- VTI1 (v-SNARE protein VTI1): located in, EXP PMID:30097515
- ATG12 (Atg12p): is active in, IBA
- VTC4 (Vtc4p): located in, NAS PMID:17079729; IEA
- ATG8 (ubiquitin-like protein ATG8): is active in, IBA | located in, IEA
- VTC2 (vacuolar transporter chaperone): located in, NAS PMID:17079729; IEA
- VAM3 (SNAP receptor VAM3): located in, EXP PMID:30097515
- VTC1 (Vtc1p): located in, NAS PMID:17079729; IEA
- YKT6 (palmitoyltransferase YKT6): is active in, IDA PMID:33025734; IBA | located in, EXP PMID:30097515

Complexes and other annotated entities (3):
- Vacuolar transporter chaperone complex, VTC2 variant: located in, NAS PMID:17079729
- Vacuolar transporter chaperone complex, VTC3 variant: located in, NAS PMID:17079729
- Vacuolar SNARE complex VAM3-VTI1-VAM7-YKT6: located in, EXP PMID:30097515

GO term: autophagosome membrane
The lipid bilayer surrounding an autophagosome, a double-membrane-bounded vesicle in which endogenous cellular material is sequestered.
Identifier: GO:0000421
Synonyms: autophagic vacuole membrane
Parent terms: is a vacuolar membrane; part of autophagosome
